Organism: Homo sapiens
Source: Human Phenotype Ontology gene annotations

Genes with this phenotype in their diseases (10):
- POMT1 (protein O-mannosyltransferase 1): Congenital muscular dystrophy with cerebellar involvement (ORPHA:370959, occasional)
- SLC2A1 (solute carrier family 2 member 1): Hereditary cryohydrocytosis with reduced stomatin (ORPHA:168577, occasional)
- GMPPB (GDP-mannose pyrophosphorylase B): Congenital muscular dystrophy with cerebellar involvement (ORPHA:370959, occasional)
- FKRP (fukutin related protein): Congenital muscular dystrophy with cerebellar involvement (ORPHA:370959, occasional)
- POMK (protein O-mannose kinase): Congenital muscular dystrophy with cerebellar involvement (ORPHA:370959, occasional)
- GSX2 (GS homeobox 2): diencephalic-mesencephalic junction dysplasia syndrome 2 (OMIM:618646, 2/2)
- POMT2 (protein O-mannosyltransferase 2): Congenital muscular dystrophy with cerebellar involvement (ORPHA:370959, occasional)
- MED17 (mediator complex subunit 17): infantile cerebral and cerebellar atrophy with postnatal progressive microcephaly (OMIM:613668, 5/5)
- EXOC7 (exocyst complex component 7): neurodevelopmental disorder with seizures and brain atrophy (OMIM:619072)
- POMGNT1 (protein O-linked mannose N-acetylglucosaminyltransferase 1 (beta 1,2-)): Congenital muscular dystrophy with cerebellar involvement (ORPHA:370959, occasional)

Phenotype: Decreased thalamic volume
A reduction in the quantity of space occupied by the thalamus.
Identifier: HP:0012695
Parent terms: is a Abnormal thalamic size
